CREB3L1 (cAMP responsive element binding protein 3 like 1)
Homo sapiens, ChEA3 tissue library, circulatory

Content: genes co-expressed with the factor in samples of this tissue

Co-expressed genes (300):
TEAD3, COL1A1, GLI2, LGALS3BP, C11orf24, LOXL1, COL1A2, LARP6, ADAMTS2, TM6SF2, MXRA8, CERCAM, BRSK1, CLEC11A, ALDH1L2, CACNG7, VASN, KDELR3, KCTD11, COL6A2, COL6A1, LOX, TPBG, MEIS3, PDLIM2,
CHPF, NXPH4, EFEMP2, DIPK1A, ASB1, NFIX, ARHGAP1, MACROH2A2, ARHGEF40, FKBP10, PCDHGA12, STBD1, VDR, PCOLCE, THY1, SYDE1, MXRA7, OSMR, MAPRE3, BET1L, TGFBI, ITM2C, SSC5D, PCDHGB5, BACE1,
SH2D4A, ECM1, COPZ2, TMEM198, RP11-29H23.5, IGFBP6, STC2, RCN3, GYS1, COL16A1, ACOX2, FOXD1, SMIM10L2B, SCARF2, TAGLN, ASPHD1, PCDHGC3, CNTNAP1, B3GNT9, SELENOM, GARS1, RECK, WNK4, GPR176, MSC,
LOXL3, MAP1A, ORMDL3, TSHZ3, GPC1, GFPT2, NPTN, MRAS, EMILIN1, ADAMTS12, CMKLR2, SEZ6L2, SLC1A5, GGT7, PIK3R2, CCDC89, FAM168A, SIPA1L1, C22orf46P, B4GALT4, RTL9, ADM2, CIMAP1C, GMPPA, RTL8C,
PARVA, PRR16, DACT1, MYADM, MAGEE1, ITGBL1, SLC2A10, CD200, RP11-301M17.1, TPM2, IRS1, ZNF703, GIP, GRAMD2B, MFAP5, SPRED2, UST, MRC2, BAG2, HCG4, TSKS, RP11-48O20.5, ARF4, MYL9, B4GALT1,
SLC13A3, RAB7B, SLC6A9, DENND2B, RARG, PPIEL, HDDC2, PIANP, GSDME, ANKRD13A, POFUT2, GRIN2D, HEG1, HSPB6, SEC24D, NTF4, INHA, ATP6V1B1, DRP2, MAP6, DOK1, ZDHHC9, VAX2, ARNT2, NDFIP2,
ZNF469, CLMP, ZHX3, AL590763.16, SYNC, HAPLN4, TBC1D20, CDH2, DBH, C1QTNF1, ATXN10, TUSC3, VSIR, EPDR1, RPL29P19, FN1, ADCY7, SPATA9, FGF2, NT5C1B, PPDPF, FBN1, CHAC1, BCL2L2, DERL1,
SNAI2, CTIF, DNAAF8, SDC3, BCL9L, ANXA5, ZNF444P1, PACS1, STRADB, DOK4, LRP12, SNX24, ALDH3B1, PARP3, PGRMC2, AC098614.2, ASNS, HGD, NGF, CALU, LMO7, HEPH, ARSB, PMM1, ADGRB2,
ATP6AP2, MICAL2, IGFBP3, TADA3, TEAD1, SERPINH1, PKDCC, AC007389.1, SIDT2, SEMA3C, FZD2, CYTH3, CORO2B, EVC, MEIS3P1, KRABD1, SLC25A43, CBR1, CCDC136, NCDN, PRAF2, PHGDH, LURAP1L, GATA6, HERPUD1,
SH3BP1, GATA4, TBL2, TRIM61, ELOVL3, SNX33, EXT1, ARHGEF25, RTL3, SH3KBP1, RP11-495P10.9, SERTAD2, CARS1, DYNLL2, FKBP9, PPARD, LIMA1, AFP, PAPPA, CYB5R2, C3orf18, ZFHX4, ANXA11, MBOAT2, CTF1,
PTGIS, PLPPR2, SLC35E1, PCDHGA4, EPS8L2, SLC35B3, ZNF239, SGPP1, RFTN1, SH3PXD2A, ICAM5, SMARCD3, CD248, AL034550.1, TIMP3, ADAMTSL5, CKAP4, SSH1, IFNWP19, PID1, RAP2CP1, MDGA1, COL5A1, SHOX2, ABL1,
NTNG2, GLIS3, COL6A3, SLC16A2, RNF112, THBS2, ASPH, AKT2, RP11-404P21.8, ITGA11, TFG, AGPAT1, SORCS2, RAD23B, PPP3CB, ERLEC1, COPS7A, PLPP7, PCDHGA2, MRGPRF, STS, ACO1, NDEL1, MFGE8, UNC5B
